Organism: Aspergillus nidulans FGSC A4
Source: Gene Ontology annotations
Aspect: biological process
Evidence codes: IBA biological aspect of ancestor

Genes annotated directly (1):
- ANIA_10646 (putative fructosamine-3-kinase): involved in, IBA

GO term: protein deglycation
The removal of a sugar or dicarbonyl from a glycated protein.
Identifier: GO:0036525
Parent terms: is a protein repair; is a protein modification process
